Compound: PD084252
Species: Homo sapiens
Database: Probes & Drugs

Targets (4):
- PTGER1 (prostaglandin E receptor 1): biochemical pActivity 4.92; cellular pActivity 4.92
- PTGER2 (prostaglandin E receptor 2): biochemical pActivity 5.09; cellular pActivity 5.09
- PTGER3 (prostaglandin E receptor 3): biochemical pActivity 8.15; cellular pActivity 8.15
- PTGER4 (prostaglandin E receptor 4): biochemical pActivity 5.72; cellular pActivity 5.72
